Organism: Dictyostelium discoideum
Source: Gene Ontology annotations
Aspect: biological process
Evidence codes: IBA biological aspect of ancestor; IEA electronic annotation; IMP mutant phenotype

Genes annotated directly (2):
- DDB_G0292878 (hypothetical protein): involved in, IMP (part of vacuolar proton-transporting V-type ATPase complex; part of phagosome reneutralization) PMID:21606208; IMP (has input sibA; has input lmpB) PMID:27647881; IBA
- rab14 (Rab GTPase): involved in, IEA

Genes annotated directly: involved in, IBA (8):
- DDB_G0280921 (Phox domain-containing protein)
- DDB_G0284213 (hypothetical protein)
- DDB_G0285813 (hypothetical protein)
- DDB_G0287445 (hypothetical protein)
- vps52A (Vps52 / Sac2 family protein)
- vps52B (Vps52 / Sac2 family protein)
- vps52C (Vps52 / Sac2 family protein)
- vps54 (vacuolar protein sorting 54 family protein)

Genes annotated directly: involved in, IEA; IBA (4):
DDB_G0273473, DDB_G0273559, DDB_G0284973, DDB_G0285655

Further genes annotated to more specific terms (2):
- rab7A (Rab GTPase)
- vps35 (vacuolar sorting protein 35)

GO term: endocytic recycling
The directed movement of membrane-bounded vesicles from endosomes back to the plasma membrane, a trafficking pathway that promotes the recycling of internalized transmembrane proteins.
Identifier: GO:0032456
Synonyms: retrograde transport, endosome to plasma membrane
Parent terms: is a endosomal transport; is a vesicle-mediated transport to the plasma membrane
Child terms with annotated genes: endosome to plasma membrane protein transport (2)
